COX7C
Homo sapiens, miEAA, NPInter mature

microRNAs (31):
hsa-miR-582-3p hsa-miR-1256 hsa-miR-1224-3p hsa-miR-331-3p hsa-miR-508-3p hsa-miR-3168 hsa-miR-448 hsa-miR-525-3p hsa-miR-485-3p hsa-miR-3130-3p hsa-miR-502-3p hsa-miR-652-3p hsa-miR-598-3p hsa-miR-520a-3p hsa-miR-501-3p hsa-miR-3197 hsa-miR-640 hsa-miR-101-3p hsa-miR-6088 hsa-miR-18a-3p hsa-miR-1197 hsa-miR-193b-3p hsa-miR-125b-5p hsa-miR-324-3p hsa-miR-500a-3p
hsa-miR-514b-3p hsa-miR-144-3p hsa-miR-495-3p hsa-miR-3180-3p hsa-miR-6884-5p hsa-miR-514a-3p
